regulation of heterochromatin organization
Sus scrofa, Gene Ontology annotations

Any process that modulates the frequency, rate, extent or location of heterochromatin organization.

Identifier: GO:0120261
Parent terms: is a regulation of chromatin organization
Regulates: regulates heterochromatin organization
Child terms with annotated genes: regulation of heterochromatin formation (11); negative regulation of heterochromatin organization (10); positive regulation of heterochromatin organization (1)
Aspect: biological process
Evidence codes: IEA electronic annotation

Genes annotated directly (2):
- CDK1 (cyclin dependent kinase 1): involved in, IEA
- CDK2 (cyclin dependent kinase 2): involved in, IEA

Further genes annotated to more specific terms (10):
A0A287A5G4, DNMT3L, ELANE, ERI1, ERI2, ERI3, KMT2A, PADI4, PHF2, PHF8
